Organism: Sus scrofa
Source: Gene Ontology annotations
Aspect: biological process
Evidence codes: IBA biological aspect of ancestor; IEA electronic annotation

Genes annotated directly (4):
- TOMM7 (translocase of outer mitochondrial membrane 7): involved in, IBA; IEA
- GSK3A (glycogen synthase kinase 3 alpha): involved in, IEA
- FBXW7 (F-box and WD repeat domain containing 7): involved in, IEA
- PRKAA1 (protein kinase AMP-activated catalytic subunit alpha 1): involved in, IEA

GO term: positive regulation of protein localization to mitochondrion
Any process that activates or increases the frequency, rate or extent of protein localization to mitochondrion.
Identifier: GO:1903749
Parent terms: is a regulation of protein localization to mitochondrion; is a positive regulation of protein localization
Regulates: positively regulates protein localization to mitochondrion
